Organism: Homo sapiens
Source: GenCC gene-disease validity submissions

Genes (1):
- ARHGEF1 (Rho guanine nucleotide exchange factor 1): limited (autosomal recessive, ClinGen) PMID:8810315 PMID:9135076; limited (unknown, Labcorp Genetics (formerly Invitae)) PMID:25984793 PMID:29130930; moderate (autosomal recessive, PanelApp Australia) PMID:30521495; supportive (autosomal recessive, Orphanet) PMID:30521495

Disease: immunodeficiency 62
Identifier: MONDO:0032763
